# Tyr-D-Nle-Gly-Trp-Nle-Asp-Phe-NH2

Organism: Homo sapiens
Source: Probes & Drugs

Targets (4):
- OPRD1 (opioid receptor delta 1): biochemical pActivity 7.64; cellular pActivity 8.35
- OPRM1 (opioid receptor mu 1): biochemical pActivity 6.68; cellular pActivity 7.58
- CCKBR (cholecystokinin B receptor): cellular pActivity 6.77
- CCKAR (cholecystokinin A receptor): cellular pActivity 6.81
